GO term: behavioral response to ethanol
Species: Homo sapiens
Database: Gene Ontology annotations
Description: Any process that results in a change in the behavior of an organism as a result of an ethanol stimulus.
Identifier: GO:0048149
Synonyms: behavioural response to ethanol
Parent terms: is a adult behavior; part of response to ethanol
Aspect: biological process
Evidence codes: IBA biological aspect of ancestor; IEA electronic annotation; IMP mutant phenotype; ISS sequence or structural similarity; TAS traceable author statement

Genes annotated directly (5):
- CRHBP (corticotropin releasing hormone binding protein): involved in, IMP PMID:21039637
- DBH (dopamine beta-hydroxylase): involved in, IBA
- DRD2 (dopamine receptor D2): involved in, ISS
- DRD4 (dopamine receptor D4): involved in, TAS PMID:12888781
- OPRM1 (opioid receptor mu 1): involved in, IMP PMID:21039637

Genes annotated directly: involved in, IEA (5):
- GAL (galanin and GMAP prepropeptide)
- PENK (proenkephalin)
- FGF2 (fibroblast growth factor 2)
- PNOC (prepronociceptin)
- HCRT (hypocretin neuropeptide precursor)
